Organism: Homo sapiens
Source: DisGeNET, all sources
Class: Neoplastic Process

Score 0.1 to 0.3 (2):
ABL1, BCR

Score below 0.1, mostly text-mined (25):
MTTP, IFNA2, EVPL, MPL, CALCA, CALR, G6PD, HOXA9, HRAS, IL1B, JAK2, MNDA, NUP98, ABCB1, PSMB6, RPS6KB1, SRC, TNF, TP53, YY1, ABCB6, TBC1D9, DLL1, RALGAPB, A2ML1

Disease: Philadelphia chromosome positive chronic myelogenous leukemia
UMLS: C0279543
